# SC-1243 (MSH6)

Organism: Homo sapiens
Source: Harmonizome dataset NURSA Protein Complexes
Set type: protein complex
Association: protein-protein complex associations by identification of protein in complex recovered using IP-MS
Measurement: protein complex by immuno-precipitation followed by mass spectrometry

Genes (11):
VCPIP1 DMXL2 EEF1G SHANK1 EPHA4 HSPD1 DDX5 MSH2 DGKI EEF1A1 TUBB
